Set: PMC2832675__F1
Species: Homo sapiens
Database: Harmonizome dataset PFOCR Pathway Figure Associations 2023
Description: Mathematical Modelling of Cell-Fate Decision in Response to Death Receptor Engagement (Pathway Figure Optical Character Recognition, )
Study: PMC2832675
Link: https://pfocr.wikipathways.org/figures/PMC2832675__F1.html
Set type: pathway

Genes (7):
- BCL2 (BCL2 apoptosis regulator)
- CASP8 (caspase 8)
- CASP3 (caspase 3)
- FADD (Fas associated via death domain)
- XIAP (X-linked inhibitor of apoptosis)
- TNF (tumor necrosis factor)
- BAX (BCL2 associated X, apoptosis regulator)
